Set: MP:0002640 reticulocytosis
Species: Mus musculus
Database: Enrichr library MGI Mammalian Phenotype 2017
Set type: genes associated with a phenotype

Genes (71):
- Abcg5 (ATP binding cassette subfamily G member 5)
- Add2 (adducin 2)
- Ahsp (alpha hemoglobin stabilizing protein)
- Ank1 (ankyrin 1, erythroid)
- Atad5 (ATPase family, AAA domain containing 5)
- Atp4a (ATPase, H+/K+ exchanging, gastric, alpha polypeptide)
- Bnip3l (BCL2/adenovirus E1B interacting protein 3-like)
- Cbfa2t3 (CBFA2/RUNX1 translocation partner 3)
- Cd47 (CD47 antigen (Rh-related antigen, integrin-associated signal transducer))
- Cd59a (CD59a antigen)
- Chordc1 (cysteine and histidine rich domain containing 1)
- Dck (deoxycytidine kinase)
- Dmtn (dematin actin binding protein)
- E2f4 (E2F transcription factor 4)
- Epb41 (erythrocyte membrane protein band 4.1)
- Epb42 (erythrocyte membrane protein band 4.2)
- Exoc6 (exocyst complex component 6)
- Foxo3 (forkhead box O3)
- Gpi1 (glucose-6-phosphate isomerase 1)
- Gprc5c (G protein-coupled receptor, family C, group 5, member C)
- Hba (hemoglobin alpha chain complex)
- Hba-a1 (hemoglobin alpha, adult chain 1)
- Hbb (hemoglobin beta chain complex)
- Hbb-b1 (hemoglobin, beta adult major chain)
- Hk1 (hexokinase 1)
- Hyal2 (hyaluronoglucosaminidase 2)
- Itgb3 (integrin beta 3)
- Kitl (kit ligand)
- Klf3 (Kruppel-like transcription factor 3 (basic))
- Lama4 (laminin, alpha 4)
- Lcat (lecithin cholesterol acyltransferase)
- Ldha (lactate dehydrogenase A)
- Lgmn (legumain)
- Lig1 (ligase I, DNA, ATP-dependent)
- Man2a1 (mannosidase 2, alpha 1)
- Mcm4 (minichromosome maintenance complex component 4)
- Mir144 (microRNA 144)
- Mir451a (microRNA 451a)
- Mgat2 (mannoside acetylglucosaminyltransferase 2)
- Myb (Myb proto-oncogene, transcription factor)
- Nckap1l (NCK associated protein 1 like)
- Nfe2l2 (nuclear factor, erythroid derived 2, like 2)
- Nmnat3 (nicotinamide nucleotide adenylyltransferase 3)
- Pfkm (phosphofructokinase, muscle)
- Pklr (pyruvate kinase liver and red blood cell)
- Prdx1 (peroxiredoxin 1)
- Prdx2 (peroxiredoxin 2)
- Prkaa1 (protein kinase, AMP-activated, alpha 1 catalytic subunit)
- Prkab1 (protein kinase, AMP-activated, beta 1 non-catalytic subunit)
- Prkag1 (protein kinase, AMP-activated, gamma 1 non-catalytic subunit)
- Prkg1 (protein kinase, cGMP-dependent, type I)
- Rasa3 (RAS p21 protein activator 3)
- Rhbdf1 (rhomboid 5 homolog 1)
- Sgpl1 (sphingosine phosphate lyase 1)
- Slc11a2 (solute carrier family 11 (proton-coupled divalent metal ion transporters), member 2)
- Slc20a1 (solute carrier family 20, member 1)
- Slc4a1 (solute carrier family 4 (anion exchanger), member 1)
- Slc4a4 (solute carrier family 4 (anion exchanger), member 4)
- Smap1 (small ArfGAP 1)
- Spta1 (spectrin alpha, erythrocytic 1)
- Sptb (spectrin beta, erythrocytic)
- Add1 (adducin 1)
- Steap3 (STEAP family member 3)
- THUMPD3-AS1
- Tiparp (TCDD-inducible poly(ADP-ribose) polymerase)
- Tmprss6 (transmembrane serine protease 6)
- Tspan33 (tetraspanin 33)
- Ulk1 (unc-51 like kinase 1)
- Uros (uroporphyrinogen III synthase)
- Zfp950 (zinc finger protein 950)
- Zfpm1 (zinc finger protein, multitype 1)
